GO term: potassium:chloride symporter activity
Species: Macaca mulatta
Database: Gene Ontology annotations
Description: Enables the transfer of a solute or solutes from one side of a membrane to the other according to the reaction: K+(out) + Cl-(out) = K+(in) + Cl-(in).
Identifier: GO:0015379
Parent terms: is a potassium ion transmembrane transporter activity; is a chloride:monoatomic cation symporter activity
Child terms with annotated genes: sodium:potassium:chloride symporter activity (3)
Aspect: molecular function
Evidence codes: IBA biological aspect of ancestor; IEA electronic annotation

Genes annotated directly (6):
- SLC12A9 (solute carrier family 12 member 9): enables, IBA
- SLC12A7 (solute carrier family 12 member 7): enables, IBA; IEA
- SLC12A4 (solute carrier family 12 member 4): enables, IEA; IBA
- SLC12A5 (solute carrier family 12 member 5): enables, IEA; IBA
- SLC12A8 (solute carrier family 12 member 8): enables, IBA
- SLC12A6 (solute carrier family 12 member 6): enables, IEA; IBA

Further genes annotated to more specific terms (3):
- SLC12A1 (solute carrier family 12 member 1)
- SLC12A2 (solute carrier family 12 member 2)
- SLC12A3 (solute carrier family 12 member 3)
